Organism: Homo sapiens
Source: CellMarker 2.0
Tissue: Breast
Condition: Triple-negative breast cancer

Marker genes (1):
- CD44 (CD44 molecule (IN blood group)): experiment (PMID 32257051)

Cell type: EMT non-cancer stem cell(EMT non-CSC), Breast, Triple-negative breast cancer
Papers: Cellular, transcriptomic and isoform heterogeneity of breast cancer cell line revealed by full-length single-cell RNA sequencing. Computational and structural biotechnology journal 2020 (PMID 32257051)
